Phenotype: Abnormal bone ossification
Species: Homo sapiens
Database: Human Phenotype Ontology gene annotations
Description: Any anomaly in the formation of bone or of a bony substance, or the conversion of fibrous tissue or of cartilage into bone or a bony substance.
Identifier: HP:0011849
Parent terms: is a Abnormal bone structure
Child terms with annotated genes: Abnormal enchondral ossification (155); Decreased skull ossification (38); Abnormality of bone mineral density (685); Ectopic ossification (4)
Further genes annotated only to more specific terms: 780

Genes with this phenotype in their diseases (14):
- ALG12 (ALG12 alpha-1,6-mannosyltransferase): ALG12-CDG (ORPHA:79324, occasional)
- ALG9 (ALG9 alpha-1,2-mannosyltransferase): ALG9-CDG (ORPHA:79328, occasional)
- COL2A1 (collagen type II alpha 1 chain): Spondylometaphyseal dysplasia, 'corner fracture' type (ORPHA:93315, frequent); Achondrogenesis type 2 (ORPHA:93296, very frequent)
- FGFR1 (fibroblast growth factor receptor 1): Osteoglosphonic dysplasia (ORPHA:2645, occasional)
- FLNB (filamin B): Boomerang dysplasia (ORPHA:1263, very frequent)
- FN1 (fibronectin 1): Spondylometaphyseal dysplasia, 'corner fracture' type (ORPHA:93315, frequent)
- GORAB (golgin, RAB6 interacting): Geroderma osteodysplastica (ORPHA:2078, very frequent)
- IDH1 (isocitrate dehydrogenase (NADP(+)) 1): Metaphyseal chondromatosis with D-2-hydroxyglutaric aciduria (ORPHA:99646, very frequent)
- LBR (lamin B receptor): Greenberg dysplasia (ORPHA:1426, very frequent)
- LEMD3 (LEM domain containing 3): Isolated osteopoikilosis (ORPHA:166119, very frequent)
- PTH1R (parathyroid hormone 1 receptor): Eiken syndrome (ORPHA:79106, frequent)
- PYCR1 (pyrroline-5-carboxylate reductase 1): Geroderma osteodysplastica (ORPHA:2078, very frequent)
- RMRP (RNA component of mitochondrial RNA processing endoribonuclease): Cartilage-hair hypoplasia (ORPHA:175, very frequent)
- UFSP2 (UFM1 specific peptidase 2): Hip dysplasia, Beukes type (ORPHA:2114, very frequent)
